Organism: Homo sapiens
Source: Enrichr library Jensen COMPARTMENTS
Set type: proteins located in a subcellular compartment
Resource: http://compartments.jensenlab.org/

Genes (64):
- ABCB11 (ATP binding cassette subfamily B member 11)
- AGPS (alkylglycerone phosphate synthase)
- AGTPBP1 (ATP/GTP binding carboxypeptidase 1)
- ANAPC11 (anaphase promoting complex subunit 11)
- AP1M2 (adaptor related protein complex 1 subunit mu 2)
- AP5B1 (adaptor related protein complex 5 subunit beta 1)
- ARL2 (ARF like GTPase 2)
- ARPC1A (actin related protein 2/3 complex subunit 1A)
- AURKB (aurora kinase B)
- AURKC (aurora kinase C)
- B3GAT1 (beta-1,3-glucuronyltransferase 1)
- CA8 (carbonic anhydrase 8 (inactive))
- CCNA2 (cyclin A2)
- CCNB1 (cyclin B1)
- CD34 (CD34 molecule)
- CD36 (CD36 molecule (CD36 blood group))
- CDR1 (cerebellar degeneration related 1)
- CDR2 (cerebellar degeneration related protein 2)
- CIPC (CLOCK interacting pacemaker)
- CLINT1 (clathrin interactor 1)
- COPB2 (coat protein complex I subunit beta 2)
- CSN3 (casein kappa)
- CYP1A1 (cytochrome P450 family 1 subfamily A member 1)
- DNM1L (dynamin 1L)
- EXOC1 (exocyst complex component 1)
- GATD3 (glutamine amidotransferase class 1 domain containing 3)
- GP5 (glycoprotein V platelet)
- GPC3 (glypican 3)
- HASPIN (histone H3 associated protein kinase)
- IGLL5 (immunoglobulin lambda like polypeptide 5)
- KDR (kinase insert domain receptor)
- KRT19 (keratin 19)
- LBR (lamin B receptor)
- MAN1B1 (mannosidase alpha class 1B member 1)
- MTR (5-methyltetrahydrofolate-homocysteine methyltransferase)
- NEDD1 (NEDD1 gamma-tubulin ring complex targeting factor)
- NLRP2 (NLR family pyrin domain containing 2)
- NMRK1 (nicotinamide riboside kinase 1)
- NMUR2 (neuromedin U receptor 2)
- PLEK (pleckstrin)
- PLEKHA3 (pleckstrin homology domain containing A3)
- PPM1D (protein phosphatase, Mg2+/Mn2+ dependent 1D)
- PPP1R14A (protein phosphatase 1 regulatory inhibitor subunit 14A)
- RAB11B (RAB11B, member RAS oncogene family)
- RAB25 (RAB25, member RAS oncogene family)
- RAE1 (ribonucleic acid export 1)
- RAN (RAN, member RAS oncogene family)
- RANGAP1 (Ran GTPase activating protein 1)
- RCC1 (regulator of chromosome condensation 1)
- RPL34 (ribosomal protein L34)
- SCAMP2 (secretory carrier membrane protein 2)
- SCARB2 (scavenger receptor class B member 2)
- SEMA3G (semaphorin 3G)
- SIDT1 (SID1 transmembrane family member 1)
- SLC25A16 (solute carrier family 25 member 16)
- SMTN (smoothelin)
- STAG1 (STAG1 cohesin complex component)
- STX5 (syntaxin 5)
- TAF9 (TATA-box binding protein associated factor 9)
- THY1 (Thy-1 cell surface antigen)
- TRI-AAT9
- VPS72 (vacuolar protein sorting 72 homolog)
- WEE1 (WEE1 G2 checkpoint kinase)
- ZAR1 (zygote arrest 1)

Set: Cell plate
